Organism: Homo sapiens
Source: MSigDB 2026.2.Hs, GO biological process

Members (14):
- APOD (apolipoprotein D)
- CABP1 (calcium binding protein 1)
- CD36 (CD36 molecule (CD36 blood group))
- CHP1 (calcineurin like EF-hand protein 1)
- FERMT1 (FERM domain containing kindlin 1)
- MDFIC (MyoD family inhibitor domain containing)
- NFKBIA (NFKB inhibitor alpha)
- RAB23 (RAB23, member RAS oncogene family)
- SIRT6 (sirtuin 6)
- SUFU (SUFU negative regulator of hedgehog signaling)
- SUMO1 (small ubiquitin like modifier 1)
- UFM1 (ubiquitin fold modifier 1)
- YWHAB (tyrosine 3-monooxygenase/tryptophan 5-monooxygenase activation protein beta)
- YWHAE (tyrosine 3-monooxygenase/tryptophan 5-monooxygenase activation protein epsilon)

Gene set: GOBP_NEGATIVE_REGULATION_OF_PROTEIN_IMPORT_INTO_NUCLEUS
negative regulation of protein import into nucleus
Exact source: GO:0042308
